Organism: Drosophila melanogaster
Source: FlyBase phenotype annotations (phenotypic class, or the anatomical structure affected)

Genes whose perturbation gives this phenotype (1):
- ninaE (neither inactivation nor afterpotential E): ninaE<P37H> PMID:16049034

Phenotype: rhabdomere membrane
